response to dithiothreitol
Dictyostelium discoideum, Gene Ontology annotations

Any process that results in a change in state or activity of a cell or an organism (in terms of movement, secretion, enzyme production, gene expression, etc.) as a result of a dithiothreitol stimulus.

Identifier: GO:0072720
Synonyms: response to 1,4-dithiothreitol; response to DTT
Parent terms: is a response to oxygen-containing compound
Aspect: biological process
Evidence codes: IDA direct assay

Genes annotated directly (1):
- pdsA (cAMP phosphodiesterase): involved in, IDA PMID:230476
